aorta endothelium
Homo sapiens, TISSUES (Jensen lab), knowledge channel; confidence from 1 to 5

Simple squamous epithelium which lines the lumen side of the blood vessel.

Identifier: BTO:0000394
Parent terms: is a vascular endothelium; part of aorta
Aspect: BrendaTissueOBO

Genes annotated directly: confidence 4, UniProtKB-RC (31):
- AEBP1 (AE binding protein 1)
- ANGPTL4 (angiopoietin like 4)
- ANTXR2 (ANTXR cell adhesion molecule 2)
- APBB2 (amyloid beta precursor protein binding family B member 2)
- ARNT (aryl hydrocarbon receptor nuclear translocator)
- CCL23 (C-C motif chemokine ligand 23)
- CLCN2 (chloride voltage-gated channel 2)
- CLCN3 (Cl-/H+ antiporter 3)
- CLCN5 (Cl-/H+ antiporter 5)
- CLCN6 (Cl-/H+ antiporter 6)
- DNAJB6 (DnaJ heat shock protein family (Hsp40) member B6)
- DNAJC13 (DnaJ heat shock protein family (Hsp40) member C13)
- FBN2 (fibrillin 2)
- FKBP5 (FKBP prolyl isomerase 5)
- FLNB (filamin B)
- FN1 (fibronectin 1)
- GNPDA2 (glucosamine-6-phosphate deaminase 2)
- ITGAV (integrin subunit alpha V)
- MCAM (melanoma cell adhesion molecule)
- NOTCH1 (notch receptor 1)
- PHLDB2 (pleckstrin homology like domain family B member 2)
- PLOD2 (procollagen-lysine,2-oxoglutarate 5-dioxygenase 2)
- PTPRG (protein tyrosine phosphatase receptor type G)
- RIPK3 (receptor interacting serine/threonine kinase 3)
- RPA1 (replication protein A1)
- SAMD9 (sterile alpha motif domain containing 9)
- SECISBP2L (SECIS binding protein 2 like)
- TCERG1 (transcription elongation regulator 1)
- THBS1 (thrombospondin 1)
- TRPV4 (transient receptor potential cation channel subfamily V member 4)
- TSC2 (TSC complex subunit 2)
